# D-ribose transmembrane transport

Organism: Arabidopsis thaliana
Source: Gene Ontology annotations
Aspect: biological process
Evidence codes: IEA electronic annotation

The process in which D-ribose is transported across a lipid bilayer, from one side of a membrane to the other. As beta-D-ribofuranose, D-ribose forms the glycose group of all ribonucleosides, ribonucleotides and ribonucleic acids, and also of ribose phosphates, various glycosides, some coenzymes and some forms of vitamin B12.

Genes annotated directly (1):
- PMT5 (polyol/monosaccharide transporter 5): involved in, IEA

Identifier: GO:0015752
Parent terms: is a pentose transmembrane transport
